Organism: Drosophila melanogaster
Source: Alliance of Genome Resources curated wild-type expression

Genes expressed here (2):
- Ir52a (Ionotropic receptor 52a): (adult stage, in situ reporter) PMID:25123314
- Ir56d (Ionotropic receptor 56d): (adult stage, in situ reporter) PMID:25123314

Structure: metathoracic tarsal bristle
A bristle of the tarsal segment of the adult metathoracic leg.
Identifier: FBbt:01004450
Parent terms: is a microchaeta; is a metathoracic leg mechanosensory bristle; part of metathoracic tarsal segment
